modified amino acid metabolic process
Homo sapiens, Gene Ontology annotations

The chemical reactions and pathways involving compounds derived from amino acids, organic acids containing one or more amino substituents.

Identifier: GO:0006575
Synonyms: amino acid derivative metabolic process; cellular amino acid derivative metabolic process; cellular amino acid derivative metabolism; cellular modified amino acid metabolic process; cellular modified amino acid metabolism; modified amino acid metabolism
Parent terms: is a metabolic process
Child terms with annotated genes: amino-acid betaine metabolic process (16); creatine metabolic process (3); phosphocreatine metabolic process (4); phosphatidylserine metabolic process (22); glutathione metabolic process (55); folic acid-containing compound metabolic process (26); pantothenate metabolic process (7); peptidyl-proline hydroxylation to 4-hydroxy-L-proline (2); L-methionine cycle (10); S-methylmethionine metabolic process (1); modified amino acid catabolic process (35); modified amino acid biosynthetic process (42); thyroid hormone metabolic process (21)
Aspect: biological process
Evidence codes: IEA electronic annotation

Genes annotated directly (2):
- BHMT2 (betaine--homocysteine S-methyltransferase 2): involved in, IEA
- BHMT (betaine--homocysteine S-methyltransferase): involved in, IEA

Further genes annotated to more specific terms (173):
AASDHPPT, ABHD12, ABHD12B, ABHD16A, ABHD16B, ACADL, ACADM, ADI1, AHCY, AHCYL1, AHCYL2, ALDH1L1, ALDH1L2, ALDH4A1, ALDH9A1, APIP, ATIC, BBOX1, CHAC1, CHAC2, CKB, CKM, CKMT1A, CKMT2, CNDP2,
CPQ, CPT1A, CPT1B, CPT1C, CPT2, CRAT, CROT, CRYM, CTNS, CTSB, CTSK, DHFR, DHFR2, DIO1, DIO2, DIO3, DMGDH, DPEP1, DUOX1, DUOX2, EGLN2, ENOPH1, ETHE1, FMO1, FOLR1,
FOLR2, FOXE1, FPGS, FTCD, G6PD, GAMT, GATM, GCH1, GCLC, GCLM, GGACT, GGH, GGT1, GGT2P, GGT3P, GGT5, GGT6, GGT7, GGTLC1, GGTLC2, GGTLC3, GLO1, GLRX2, GNMT, GOT2,
GPX1, GSR, GSS, GSTA1, GSTA2, GSTA3, GSTA4, GSTA5, GSTK1, GSTM1, GSTM2, GSTM3, GSTM4, GSTM5, GSTO1, GSTO2, GSTP1, GSTT1, GSTT2, GSTT2B, GSTT4, GSTTP2, GSTZ1, HAGH, HOGA1,
HPGDS, IYD, LPCAT3, LPCAT4, MBOAT1, MBOAT2, MGST2, MMACHC, MRI1, MTAP, MTHFD1, MTHFD1L, MTHFD2, MTHFD2L, MTHFR, MTHFS, MTR, MTRR, NAT8, NIT1, OPLAH, OSBPL10, OSBPL5, OSBPL8, P4HB,
PANK2, PANK4, PCYOX1, PCYOX1L, PLA1A, PLA2G10, PLA2G15, PLA2G2F, PLA2G3, PLSCR1, POR, PRODH, PRODH2, PTDSS1, PTDSS2, SEPHS1, SEPHS2, SEPSECS, SERINC1, SERINC2, SERINC5, SHMT1, SHMT2, SLC16A2, SLC19A1,
SLC1A1, SLC1A2, SLC25A16, SLC25A32, SLC25A42, SLC25A45, SLC26A7, SLC46A1, SLC5A5, SLC6A8, SNCA, SOD1, SULT1A1, SULT1A3, SULT1A4, SULT1B1, SULT2A1, TG, TMLHE, TPO, TYMS, VNN1, VNN2
